Organism: Danio rerio
Source: ZFIN single-gene phenotypes, by affected structure or process
Aspect: biological process

Genes whose perturbation gives this phenotype (1):
- mdga2a (MAM domain containing glycosylphosphatidylinositol anchor 2a): (decreased process quality) rw0Tg + MO1-mdga2a ZDB-PUB-150113-19

Phenotype: trigeminal motor nucleus development
The process whose specific outcome is the progression of the trigeminal motor nucleus over time, from its formation to the mature structure.
Identifier: GO:0021731
Parent terms: is a neural nucleus development; part of pons development
